Organism: Xenopus tropicalis
Source: Alliance of Genome Resources disease annotations
Evidence codes: IEA electronic annotation

Associated genes (1):
- tshr (thyroid stimulating hormone receptor): implicated via orthology, IEA based on TSHR (Hsa)

Disease: nonautoimmune hyperthyroidism
A hyperthyroidism that is characterized by passive transfer of maternal autoantibodies and that has material basis in heterozygous mutation in the thyroid-stimulating hormone receptor gene (TSHR) on chromosome 14q31.
Identifier: DOID:0081101
Synonyms: nonautoimmune hyperthyroidism, autosomal dominant; nonautoimmune hyperthyroidism, congenital; Toxic Thyroid Hyperplasia, Autosomal Dominant
Parent terms: is a autosomal dominant disease; is a hyperthyroidism
